Organism: Homo sapiens
Source: Enrichr library Rummagene transcription factors
Set type: gene sets mined from supplementary tables of open-access papers
Resource: https://rummagene.com/

Genes (370):
AAAS, ABCA1, ABRA, ADAMTS15, ADAMTS7, ADAT1, ADAT2, ADH5, AGL, AGPAT4, AGT, AHCTF1, AIDA, AKR1A1, AKT3, ALDH1A2, ALDH1L2, ALDH4A1, ALS2CL, ANAPC10, ANKRD46, ANKRD61, APOBEC2, APOBEC4, APOL1,
APOL2, APOL3, APOL4, ARFGAP1, ARHGAP24, ARHGEF12, ARHGEF3, ARMC9, ARTN, ATG16L1, ATP13A3, ATP2B1, ATP5MC1, B3GALNT2, B3GNT8, BAZ1A, BBS10, BCAS3, BCKDHB, BCL7A, BOP1, BRIP1, BTD, CACNA1E, CALB1,
CAMK1G, CCDC163, CCDC181, CCDC30, CCDC80, CD180, CD247, CD46, CD86, CDON, CEP126, CEP85L, CHD9, CHI3L1, CITED4, CLIC5, CLIP1, CLP1, CMAS, CNR1, COG8, COL9A2, CORO6, CROT, CTR9,
CUX2, DCP1A, DDR2, DECR1, DLK2, DMP1, DNPH1, DPAGT1, DTNA, DUSP10, DYRK3, ECT2, EDN1, EFHD2, EGR3, EPB41L2, EPGN, EPRS1, ERAP1, ERCC4, ERMAP, ESPL1, ETS1, EXO5, FBF1,
FBXO40, FCAMR, FDFT1, FGD2, FKBP5, FLT1, FLVCR2, FOS, FOXP1, FRK, FSIP2, FUT4, G0S2, GALNT2, GEM, GIMAP5, GINS3, GLO1, GOPC, GORAB, GPA33, GPR183, GPR63, GPRIN3, GRIP2,
GSS, GZF1, HAX1, HDAC9, HEY2, HEYL, HHAT, HINT3, HIVEP3, HMGCR, HPCAL1, HPCAL4, HTR1B, HTR2B, IFNGR1, IFT43, IKBKB, IL10, IL12B, IL1RN, ILRUN, IMPACT, ING3, INHBE, IRAG1,
IRF2BP2, JHY, KCNJ2, KCNQ3, KCNQ4, KCNV2, KLHDC10, KLHDC2, KLHL38, LAMA3, LAMB3, LEKR1, LMO2, LNPEP, LNPK, LNX1, LPL, LPP, LRRC63, MAD2L1BP, MAF1, MAP3K7CL, MARCKS, MARK2, MAS1,
MAST4, MCC, MCM3, MCM9, MED8, MEF2D, MEP1A, MET, MFSD2A, MND1, MNDA, MRPL44, MTUS1, MX1, MX2, MYCL, MYCLP1, MYL2, N4BP2L2, NAT1, NAT10, NAT2, NCF2, NCOA7, NDST3,
NDUFAF4, NGDN, NPC1, NR3C1, NT5C1A, NTPCR, NUDT2, OXR1, PABPC4, PAFAH2, PAQR3, PAQR8, PCDH10, PDC, PDLIM5, PI4KB, PIGR, PKD1L3, PKIB, PLCE1, PMAIP1, PNOC, PNPLA1, POGZ, POLQ,
PPFIA2, PPFIA4, PPP1R14C, PPT1, PRKCE, PRKCSH, PROCR, PSMA5, PSMB4, PTPRF, PUS3, PYHIN1, R3HDM2, RAB3GAP2, RAD51D, RASGRP3, RERE, REXO2, RHBDL2, RIMS3, RIOK3, RLF, RNASEL, RNF19A, RNF220,
RNF43, RNPEP, RPRD1B, RPS12, RPS13, RPS21, RPS6, RPUSD4, RUNX2, S100A10, S100A3, S100A8, SBF2, SC5D, SCMH1, SDAD1, SFTPC, SH2B3, SHARPIN, SIN3B, SIPA1L1, SKAP2, SLC15A2, SLC2A12, SLC35A3,
SLC44A2, SLC7A8, SLC8A1, SLC9A2, SMAD3, SMAP2, SMARCA2, SMARCA4, SMG6, SMIM18, SMPDL3A, SNRPC, SNX19, SNX2, SNX27, SORBS3, SORL1, SORT1, SOX5, SPRED2, SRRT, SSR3, STARD13, STK11IP, STPG2,
STX7, SUPT3H, SV2A, TAF11, TBC1D7, TBPL1, TBX15, TBX3, TCEA2, TDRKH, TFPI, TGFB3, TGFBR3, TGM2, TGOLN2, THEM4, TIMP4, TJAP1, TLR1, TM2D1, TMCO2, TMEM14A, TMEM71, TNFAIP3, TNFAIP8,
TNFSF10, TPD52L1, TPM3, TRIM67, TRIT1, TRMT10B, TRPC4AP, TSN, TTC39B, TUBE1, TUFT1, TXNRD1, UBE2J1, UBE4A, UBXN2B, UHMK1, ULBP1, ULBP2, ULBP3, USP49, UTRN, VANGL1, VGLL4, VILL, WBP1L,
WDR5B, WIPF1, WWTR1, YES1, YIPF1, YPEL2, ZDHHC2, ZFAT, ZFHX3, ZFP69, ZMPSTE24, ZNF202, ZNF274, ZNF329, ZNF431, ZNF438, ZNF609, ZNF618, ZNF691, ZW10

Set: PMC8104016-hcg-12-e002353-s010.xlsx-mTHP1-LPS 30kb-Interacting Gene IRF6
Study: PMC8104016
